Gene set: PMC3152294 F1
Species: Homo sapiens
Database: Enrichr library PFOCR Pathways 2023
Study: PMC3152294
Set type: genes read from a pathway figure of a published paper
Resource: https://pfocr.wikipathways.org/

Genes (9):
NOTCH2 NOTCH1 HEY1 NOTCH3 HES5 HEY2 HES1 NOTCH4 AR
